Organism: Homo sapiens
Source: Harmonizome

PMC2757227__F1: CFTR, PDK1, PDK2, SGK1
  Regulation of ENaC and CFTR by SGK1/Nedd4-2 (Pathway Figure Optical Character Recognition, )
PMC3069698__F1: ATR, BRCA2, FANCD2, FANCI, USP1
  The Fanconi Anemia and Breast Cancer Susceptibility Pathways (Pathway Figure Optical Character Recognition, )
PMC20438__F5: PCNA, RAD18, REV1
  Schematic diagram of possible Rad6-mediated metabolic pathways (Pathway Figure Optical Character Recognition, )
PMC2756316__F5: GRB2, PLCG1, SRC
  Proposed model for the interaction between PyVmT and IR or IGF-IR (Pathway Figure Optical Character Recognition, )
PMC3031497__F7: RAE1, RPS21, TOMM34, UBE2C, VAPB
  Amplification of the 20q Chromosomal Arm Occurs Early in Tumorigenic Transformation and May Initiate Cancer (Pathway Figure Optical Character Recognition, )
PMC2758290__F1: BCR, CD22, LYN, SIAE
  The SIAE (sialic acid acetylesterase)-Siglec pathway for inhibitory signaling (Pathway Figure Optical Character Recognition, )
PMC2722335__S1: BMP2, BMP4, LOX
  Adipocyte lineage commitment and terminal differentiation (Pathway Figure Optical Character Recognition, )
PMC2474943__F5: ATF2, ELK1, MAX, TAB1
  Points of action of flavonoids within p38 pathway (Pathway Figure Optical Character Recognition, )
PMC2727867__F1: C2, F2, F3
  Representation of some zinc-induced apoptotic pathways (Pathway Figure Optical Character Recognition, )
PMC2785932__F3: ATF2, GCKR, TRADD, TRAF1, TRAF2, TRAF3
  Four pathways by which the EBV latent membrane protein 1 (LMP1) is thought to signal inside cells (Pathway Figure Optical Character Recognition, )
PMC2696328__F5: CYP19A1, FSHR, GREM1, IGF1R, SF1
  Proposed model for the effect of HPTE in the granulosa cell (Pathway Figure Optical Character Recognition, )
PMC1216340__F10: CFTR, EBP, SRF, YY1
  Schematic model depicting potential mechanism that might contribute to epithelial-specific regulation of the CFTR gene (Pathway Figure Optical Character Recognition, )
PMC2613125__F6: BDNF, CNTF, EGF, NGF
  Interleukin-6 and Neural Stem Cells: More Than Gliogenesis. (Pathway Figure Optical Character Recognition, )
PMC3241928__F8: BRAF, MITF, PIN1, PTEN
  Beta-catenin signaling controls metastasis in Braf-activated Pten-deficient melanomas (Pathway Figure Optical Character Recognition, )
PMC3047474__F1: CD4, CD40, IL21, TGFB1, TSLP
  Architecture of intestinal TD and TI IgA responses (Pathway Figure Optical Character Recognition, )
PMC2806113__F6: MTOR, PAK2, TSC1
  Working model of TGFB actions in renal interstitial fibrogenesis (Pathway Figure Optical Character Recognition, )
PMC2495063__F3: MTOR, PTEN, TSC2
  Germline Mutations and Variants in the Succinate Dehydrogenase Genes in Cowden and Cowden-like Syndromes. (Pathway Figure Optical Character Recognition, )
PMC3017463__F4: BDNF, CCL2, CX3CL1
  Schematic illustartion of microglial (A) and astrocytic (B) events taking place in the spinal cord in neuropathic pain (Pathway Figure Optical Character Recognition, )
PMC2774072__F7: MTOR, OGT, PTEN
  Proposed consequences of impaired insulin signaling in AD brain and in the STZ-injected rat brain (Pathway Figure Optical Character Recognition, )
PMC2983087__F2: BARD1, BRCA1, BRCA2, PALB2, RAD51
  Mechanisms of double-strand break repair in somatic mammalian cells (Pathway Figure Optical Character Recognition, )
PMC3180107__F1: ACAT1, CASP3, CASP9, FADD, FAS
  Intrinsic and extrinsic pathways of apoptosis (Pathway Figure Optical Character Recognition, )
PMC2811741__F7: CCL2, CCL22, MMP9
  Mast Cells Mobilize Myeloid-Derived Suppressor Cells and Treg Cells in Tumor Microenvironment via IL-17 Pathway in Murine Hepatocarcinoma Model (Pathway Figure Optical Character Recognition, )
PMC2923738__F4: GAPDH, GPI, GRAP, KIN, PGK2
  Human erythrocyte metabolism modeled using detailed enzyme rate equations (Pathway Figure Optical Character Recognition, )
PMC156758__F1: IL2, IL4, TRAF2
  NEW EMBO MEMBER'S REVIEW (Pathway Figure Optical Character Recognition, )
PMC3128635__F2: IRS1, PDK1, PTEN
  Crosstalk and feedback in ERK and PI3K signaling downstream of RAS (Pathway Figure Optical Character Recognition, )
PMC2989686__F4: CFB, CPB2, MB, PLG, SERPINE1, SERPINF2
  Canonical pathways for cardiovascular disease (Pathway Figure Optical Character Recognition, )
PMC3180702__F6: EMX2, EYA1, FGF2, FGF8, LHX1, PAX2
  Transcriptional complexity of the mesenchymal-epithelial transition network (Pathway Figure Optical Character Recognition, )
PMC2958907__F1: AR, RP1, TIRAP, TRA, TRAF2
  Web-accessible DC pathway navigator (Pathway Figure Optical Character Recognition, )
PMC2955993__F3: C5, TLR1, TLR2
  Complement and Periodontitis (Pathway Figure Optical Character Recognition, )
PMC2592794__F1: CD14, IL1B, MYD88, TLR2, TLR4
  Monosodium urate (MSU) crystals activate monocytes via the Toll-like receptor (TLR) pathway and the inflammasome (Pathway Figure Optical Character Recognition, )

Collection: PFOCR Pathway Figure Associations 2023
